# unicuspid pulmonary valve

Organism: Mus musculus
Source: Mouse Genome Informatics, Mammalian Phenotype annotations of single-gene genotypes

the presence of one cusp and associated flap in the pulmonary valve instead of three

Genes whose perturbation gives this phenotype (1):
- Ackr3 (atypical chemokine receptor 3): Ackr3<tm1.1Fma>/Ackr3<tm1.1Fma> PMID:17804806

Identifier: MP:0010603
Synonyms: unicuspid pulmonic valve
Parent terms: is a abnormal pulmonary valve cusp morphology
